MP:0002591 decreased mean corpuscular volume
Mus musculus, Enrichr library MGI Mammalian Phenotype 2017

Set type: genes associated with a phenotype

Genes (89):
- Add2 (adducin 2)
- Adgrf5 (adhesion G protein-coupled receptor F5)
- Ahsp (alpha hemoglobin stabilizing protein)
- Aldh3a2 (aldehyde dehydrogenase family 3, subfamily A2)
- Ank1 (ankyrin 1, erythroid)
- Ap2a2 (adaptor-related protein complex 2, alpha 2 subunit)
- Arl6ip1 (ADP-ribosylation factor-like 6 interacting protein 1)
- Atp4a (ATPase, H+/K+ exchanging, gastric, alpha polypeptide)
- Atp6v0d1 (ATPase, H+ transporting, lysosomal V0 subunit D1)
- Atp6v1b2 (ATPase, H+ transporting, lysosomal V1 subunit B2)
- Bag1 (BCL2-associated athanogene 1)
- Bnip3l (BCL2/adenovirus E1B interacting protein 3-like)
- C8ORF4
- Cab39l (calcium binding protein 39-like)
- Cldn13 (claudin 13)
- Col4a5 (collagen, type IV, alpha 5)
- Cp (ceruloplasmin)
- Crlf3 (cytokine receptor-like factor 3)
- Dbn1 (drebrin 1)
- Diaph3 (diaphanous related formin 3)
- Dmtn (dematin actin binding protein)
- Ecm1 (extracellular matrix protein 1)
- Eif2b5 (eukaryotic translation initiation factor 2B, subunit 5 epsilon)
- Emc10 (ER membrane protein complex subunit 10)
- Epb41 (erythrocyte membrane protein band 4.1)
- Epb42 (erythrocyte membrane protein band 4.2)
- Exoc6 (exocyst complex component 6)
- Trf (transferrin)
- Fgg (fibrinogen gamma chain)
- Fkbp10 (FK506 binding protein 10)
- Gimap6 (GTPase, IMAP family member 6)
- Gna11 (guanine nucleotide binding protein, alpha 11)
- Hba (hemoglobin alpha chain complex)
- Hba-a1 (hemoglobin alpha, adult chain 1)
- Hbb (hemoglobin beta chain complex)
- Hbb-b1 (hemoglobin, beta adult major chain)
- Hmgb3 (high mobility group box 3)
- Hmox1 (heme oxygenase 1)
- Ints12 (integrator complex subunit 12)
- Ireb2 (iron responsive element binding protein 2)
- Itch (itchy, E3 ubiquitin protein ligase)
- Jak1 (Janus kinase 1)
- Jak2 (Janus kinase 2)
- Kcne2 (potassium voltage-gated channel, Isk-related subfamily, gene 2)
- Kdm5c (lysine demethylase 5C)
- Kit (Kit proto-oncogene receptor tyrosine kinase)
- Mgst3 (microsomal glutathione S-transferase 3)
- Mir144 (microRNA 144)
- Mir451a (microRNA 451a)
- Myd88 (myeloid differentiation primary response gene 88)
- Nckap1l (NCK associated protein 1 like)
- Nprl3 (nitrogen permease regulator-like 3)
- Nsun2 (NOL1/NOP2/Sun domain family member 2)
- Pacsin2 (protein kinase C and casein kinase substrate in neurons 2)
- Pim1 (Pim1, proto-oncogene, serine/threonine kinase)
- Plac9 (placenta specific 9)
- Pld3 (phospholipase D family member 3)
- Plpp3 (phospholipid phosphatase 3)
- Ppp1r15a (protein phosphatase 1, regulatory subunit 15A)
- Ppp1r15b (protein phosphatase 1, regulatory subunit 15B)
- Ppp2r2b (protein phosphatase 2, regulatory subunit B, beta)
- Prkab1 (protein kinase, AMP-activated, beta 1 non-catalytic subunit)
- Prkag1 (protein kinase, AMP-activated, gamma 1 non-catalytic subunit)
- Rab5c (RAB5C, member RAS oncogene family)
- Rcc2 (regulator of chromosome condensation 2)
- Rhbdf1 (rhomboid 5 homolog 1)
- RHCE
- Rnf10 (ring finger protein 10)
- Runx1 (runt related transcription factor 1)
- Septin8 (septin 8)
- Setd2 (SET domain containing 2)
- Sh3pxd2a (SH3 and PX domains 2A)
- Slc11a2 (solute carrier family 11 (proton-coupled divalent metal ion transporters), member 2)
- Slc15a3 (solute carrier family 15, member 3)
- Slc25a21 (solute carrier family 25 (mitochondrial oxodicarboxylate carrier), member 21)
- Slc40a1 (solute carrier family 40 (iron-regulated transporter), member 1)
- Slc4a1 (solute carrier family 4 (anion exchanger), member 1)
- Spta1 (spectrin alpha, erythrocytic 1)
- Add1 (adducin 1)
- Stat1 (signal transducer and activator of transcription 1)
- Steap3 (STEAP family member 3)
- Sufu (SUFU negative regulator of hedgehog signaling)
- Tal1 (T cell acute lymphocytic leukemia 1)
- Tent5c (terminal nucleotidyltransferase 5C)
- THUMPD3-AS1
- Tmprss6 (transmembrane serine protease 6)
- Usp2 (ubiquitin specific peptidase 2)
- Usp24 (ubiquitin specific peptidase 24)
- Wars1 (tryptophanyl-tRNA synthetase1)
